Organism: Mus musculus
Source: miEAA, GO Annotations indirect mature

microRNAs (7):
mmu-miR-1896, mmu-miR-3085-3p, mmu-miR-24-3p, mmu-miR-3470b, mmu-miR-3064-5p, mmu-miR-3113-5p, mmu-miR-3087-3p

microRNA set: kinetochore assembly (GO:0051382)
